urinary schistosomiasis
Homo sapiens, Alliance of Genome Resources disease annotations

A schistosomiasis that involves parasitic infection of the urinary tract caused by a digenetic trematode Schistosoma haematobium causing cystitis, ureteritis, fibrosis of the bladder and haematuria, which can progress to bladder cancer.

Identifier: DOID:1394
Synonyms: bladder schistosomiasis; cystitis with bilharziasis; schistosoma haematobium; schistosoma hematobium infection; Schistosoma hematobium infectious disease; schistosomiasis due to schistosoma haematobium
Parent terms: is a urinary tract infection; is a schistosomiasis; is a bladder disease
Evidence codes: IAGP association of genotype and phenotype; IEP expression pattern

Associated genes (4):
- CD1D (CD1d molecule): marker, IEP PMID:22347409
- CTLA4 (cytotoxic T-lymphocyte associated protein 4): implicated, IAGP PMID:22288822
- IL5 (interleukin 5): marker, IEP PMID:9697734
- STAT6 (signal transducer and activator of transcription 6): implicated, IAGP PMID:18273035
